Organism: Homo sapiens
Source: ChEA3 tissue library, other lower GI
Content: genes co-expressed with the factor in samples of this tissue

Co-expressed genes (300):
GSK3B, RNF38, BMPR2, FRS2, QSER1, SEC24B, LATS1, ZKSCAN8, EIF4G2, SOS1, RAB22A, ANKIB1, MAP3K7, TNKS, RYK, CAMSAP2, EPC2, PRKCI, TAB2, MTMR2, MEX3C, KPNA4, UBE4A, C5orf22, DESI2,
SCYL2, CUL3, GTF3C4, ATP7A, WDFY1, LNPK, AFF4, COG6, CCDC6, FOXJ3, ICE1, STRN, RALGAPB, TOPBP1, PRRC1, BLTP3B, UBXN2B, TRAPPC11, CSDE1, SOCS5, SENP1, PAK2, ZFR, ATG2B, RAB3GAP2,
SEC23IP, EFCAB14, RBBP9, XPO4, RANBP9, TNKS2, CDK19, CTD-2010I16.1, CACNA2D1, TRIM37, PLEKHA8, ASXL2, PDS5A, AHCTF1, CDC23, TNPO1, CEP120, WAC, UBTD2, ZNF12, ZMYM4, RBM27, MAPK8, ATF2, ATE1,
ATMIN, OPA1, TENT2, IPO8, USO1, CCSER2, KLHL11, DCTN4, FAM171B, MED13, WDR47, CDC73, FBXO30, MOSPD2, CLOCK, HCFC2, RARS2, CHM, ACAP2, ZFX, BRAF, DCLRE1A, MED23, EFR3A, LTN1,
ZFYVE9, RLIM, TMED8, RASA1, FKTN, AKAP11, EIF2AK2, BPNT2, BICRAL, MBTPS2, PIK3C2A, UBE2G1, BTBD1, MIA3, WDR26, CUL4B, CUL2, PJA2, WWC2, SLC71A1, KLF12, SEL1L, NHLRC2, TMEM106B, FER,
MAML2, MANEA, LIN54, ATP6V1C1, POGK, POLR2M, SMARCA5, MIB1, NEK7, ANKRD28, TEAD1, ATP2B1, ZNF697, NEDD1, RBM12, NCBP1, MAN2A1, BRWD3, SLC30A6, SMAD5, KLHL15, UBE3A, ASAP2, PPP3CB, WDR36,
DLG1, RB1, ITGB1, INTS8, ZBTB33, ZXDB, ZMYND11, CDC42BPA, ARID2, CAND1, RHOT1, RABEP1, FEM1B, AGO1, CDK14, ZBTB2, GTF2H1, ZFP28, SMAD4, VTA1, MMGT1, TTC3, STAG1, SOS2, LANCL1,
FNIP1, ATAD1, HS2ST1, ZNF518B, LRP6, PRKD3, NUP133, CANX, TMEM184C, TMEM117, TBC1D23, RC3H1, ATP11C, GNA13, UBR3, C5orf15, TAF9B, ANKMY2, ZZZ3, GPAM, NRAS, RPRD1A, MSL2, TADA1, GUF1,
ARHGAP12, MED14, ZNF260, DYRK1A, ZSCAN26, DIP2B, SNX13, ADAM10, ZSWIM6, KLHDC10, ZBTB11, SMARCAD1, SP3, HSPA13, MTMR6, MALT1, BRD10, MTRR, RNF169, LEMD3, ADAM17, TWSG1, RNF111, HAUS6, ZYG11B,
IARS1, CCDC50, ZBTB41, ITGAV, TPP2, RAB3GAP1, DIS3, MKLN1, UBR1, MBNL1, ZDBF2, KLHL9, FHIP2A, EIF4B, ZNF81, ABCE1, PHTF2, AQR, LNPEP, ANAPC1, SYNJ1, FBXL17, ZNF148, EXOC2, SLC35A5,
ASB7, CEP170, YES1, ASF1A, ZNF17, ZNF45, YTHDC2, NEMP1, TOP2B, RB1CC1, PRDM10, MTMR1, HNRNPLL, PUM2, ERBIN, CNOT6, USP38, SCAF8, TRIP12, SAMTOR, ZBTB44, ARMC1, ATF6, NCKAP1, ZC3H11A,
DNAJC13, OSBPL11, PPP3R1, DARS2, UBQLN1, POT1, NMD3, IPO11, UTP25, TMEM64, ADNP, SAMD12, NSMAF, INPP5F, URI1, ATF7IP, NF1, CPNE3, ARL5A, PTAR1, ZBTB21, RAPGEF2, WAPL, TRMT1L, ZNF146

Transcription factor: RFX7 (regulatory factor X7)
